Organism: Homo sapiens
Source: miEAA, NPInter mature

microRNAs (3):
hsa-miR-346, hsa-miR-490-3p, hsa-miR-493-5p

microRNA set: RPS15P5
